Organism: Mus musculus
Source: MSigDB 2026.2.Mm, GO biological process

Members (32):
Ccsap, Cep97, Chmp1a, Chmp1b, Chmp2a, Chmp2b, Chmp3, Chmp4c, Chmp5, Chmp6, Chmp7, Cpap, Drg1, Dync1h1, Eml3, Gpsm2, Hnrnpu, Hspa1a, Hspa1b, Mapk15, Nat9, Numa1, Plk1, Rcc1, Ripor2,
Rnf4, Sass6, Senp6, Spag5, Stil, Tpr, Vps4b

Set: GOBP_REGULATION_OF_SPINDLE_ASSEMBLY
regulation of spindle assembly
Exact source: GO:0090169
